# post-chaperonin tubulin folding pathway

Organism: Candida albicans SC5314
Source: Gene Ontology annotations
Aspect: biological process
Evidence codes: IBA biological aspect of ancestor; IEA electronic annotation

Completion of folding of alpha- and beta-tubulin; takes place subsequent to chaperonin-mediated partial folding; mediated by a complex of folding cofactors.

Genes annotated directly (5):
- CAALFM_C204410WA (uncharacterized protein): involved in, IBA
- CAALFM_C301070CA (uncharacterized protein): acts upstream of or within, IEA
- CAALFM_C406160WA (uncharacterized protein): involved in, IBA
- CAALFM_C704170WA (uncharacterized protein): acts upstream of or within, IEA
- CAALFM_CR04650WA (uncharacterized protein): acts upstream of or within, IEA

Identifier: GO:0007023
Parent terms: is a tubulin complex assembly
